Organism: Homo sapiens
Source: miEAA, NPInter mature

microRNAs (46):
hsa-miR-19b-1-5p, hsa-miR-206, hsa-miR-765, hsa-miR-520d-3p, hsa-miR-524-3p, hsa-miR-31-3p, hsa-miR-2052, hsa-miR-320e, hsa-miR-633, hsa-miR-3173-3p, hsa-miR-4311, hsa-miR-105-3p, hsa-miR-106a-3p, hsa-miR-583, hsa-miR-4320, hsa-miR-3128, hsa-miR-373-3p, hsa-miR-6835-3p, hsa-miR-4270, hsa-miR-616-3p, hsa-miR-548k, hsa-miR-541-3p, hsa-miR-943, hsa-miR-1-3p, hsa-miR-129-2-3p,
hsa-miR-550a-5p, hsa-miR-2116-3p, hsa-miR-891b, hsa-miR-589-3p, hsa-miR-628-3p, hsa-miR-596, hsa-miR-376c-3p, hsa-miR-151a-3p, hsa-miR-145-3p, hsa-miR-579-3p, hsa-miR-181d-5p, hsa-miR-371a-3p, hsa-miR-3126-3p, hsa-miR-345-5p, hsa-miR-3185, hsa-miR-19b-2-5p, hsa-miR-3154, hsa-miR-323a-3p, hsa-miR-150-3p, hsa-miR-19a-3p, hsa-miR-217-5p

microRNA set: HTRA1
